Organism: Mus musculus
Source: MSigDB 2026.2.Mm, GO biological process

Members (7):
Akap9 Atp2a2 Cav1 Cav3 Fgf13 Hcn4 Rangrf

Gene set: GOBP_REGULATION_OF_CARDIAC_MUSCLE_CELL_ACTION_POTENTIAL_INVOLVED_IN_REGULATION_OF_CONTRACTION
regulation of cardiac muscle cell action potential involved in regulation of contraction
Exact source: GO:0098909
